# Regulation of MITF-M-dependent genes involved in pigmentation

Organism: Rattus norvegicus
Source: Reactome, Enrichment Map gene sets
Note: members projected from human orthologs

Genes (5):
- Mlph (melanophilin)
- Myo5a (myosin VA)
- Myrip (myosin VIIA and Rab interacting protein)
- Rab27a (RAB27A, member RAS oncogene family)
- Sytl2 (synaptotagmin-like 2)

Identifier: R-RNO-9824585.1
